# GATA3 (GATA binding protein 3)

Organism: Homo sapiens
Source: ChEA3 tissue library, brain
Content: genes co-expressed with the factor in samples of this tissue

Co-expressed genes (300):
KRT8, KRT18, HAND1, RHOXF1P1, CDH3, PRR15, CLDN6, CDH1, WNT6, ITGB6, GABRP, MYL7, DSP, KANK4, SPINT1, BNC1, VTCN1, LYPD6B, HSPG2, ANO9, IGF2, VGLL1, HAPLN1, RHOXF1P3, TPM1,
GRHL2, SLC2A3, ADAMTSL4, ANXA3, TINAGL1, CTB-60B18.23, ENPEP, GDF6, SP6, PKP2, KRT19, PRSS8, LAMA5, RBBP8NL, SLC7A5, ESRP1, PKP3, AHNAK, RHOXF1P2, ZBED2, CGB7, EPAS1, FREM2, EPS8L2, BCAM,
CPZ, CTB-60B18.22, AP1M2, LRATD2, SACK1B, EPCAM, CTSV, CLDN7, TNFSF8, CRYBG2, PAPPA2, PTK7, TBX3, SLC27A6, AMOT, KDF1, CDX2, DAG1, F11R, DSG2, ITGA9, PTPRF, SLCO2A1, NBEAL2, ANKRD63,
CDC42BPG, CGN, HPGD, CST6, S100A11, ACTC1, KRT18P28, JUP, ARHGEF34P, FLNB, MMP9, COL5A1, MYO1D, LRRN4, ADAMTS18, ST14, WDR86, FBN3, ARSI, COL18A1, PPL, LAMB1, PRSS12, COL12A1, COL17A1,
MFSD6L, OVOL1, EDDM3A, SH2D4A, JPH2, PRAG1, PERP, CDC50B, FERMT1, HSD3B1, DSC2, BAMBI, FOXE3, ISYNA1, NLRP7, KB-1269D1.8, VIT, TEAD3, TNFSF15, CTAGE8, AFAP1L2, MMP23A, FBXL21P, YAP1, FBLN1,
FIGNL2, ARHGEF5, MXRA5, RAB25, AC069513.1, CARD11, PRSS22, SACK1H, PRRT4, GALNT3, CASR, ERRFI1, PODXL, PEAR1, NDST1, TGM2, SMTNL2, AGRN, CCN4, SEMA3D, GLB1, CNOT12, CRISP3, GATA2, LRP2,
SPINT2, MPZL1, IGFBP3, RP11-761N21.2, MAN1A1, PIEZO1, ERVV-2, STK26, CAPN2, NHSL3, ADGRG6, FN1, DACT1, MYH9, KLRC4-KLRK1, NECTIN2, MME, IGSF3, PHLDB2, PERM1, EZR, ARHGAP28, LCP1, TNFRSF21, FLNC,
POGLUT3, IRF6, MYL9, NTF4, SLC7A2, CAPN1, TJP3, CTAGE4, SLC12A4, KRT8P45, SEMA3F, CREB3L2, FURIN, BCL9L, LSR, FRAS1, HAND2, GATA6, LASP1, ARHGAP29, MDK, IQGAP1, SEPTIN9, NPBWR1, RBPMS,
TJP2, TP63, LAMC2, TBC1D1, RRBP1, ENTPD4, COL3A1, TBC1D3K, SRC, ACTN4, FSTL1, STXBP2, CNN2, ZNF703, ACTN1, OBSL1, RAD23B, MXRA8, KRT7, NYNRIN, EPSTI1, C1QTNF6, PRKCSH, SLC38A1, NPNT,
CRYGN, TRIM28, DENND1C, CTNND1, CGB8, RAVER1, CYBA, PDLIM1, MMP14, PLSCR5, SULF2, RGL3, CALR, TCIM, PDE3A, ZNF185, LAPTM4A, RBM47, LMNB2, MDFI, RBMS1, ARMC8P1, FLNA, PGLYRP4, LAMC1,
LAD1, MAZ, ARID3A, ERP27, TMEM54, KIAA1217, CAPN6, GPR87, LGALS16, GRB7, CD99, P4HB, MYOF, PPP1R13L, KLF5, CYP2S1, COL4A2, IQGAP2, SVIL, NPPB, LRRC32, CARM1, PLEKHN1, LMNTD2, PBX2,
DOK4, HEPH, COL5A2, KREMEN2, GANAB, MAN2B1, ANKS1A, BMP4, FST, TNFRSF19, TFAP2A, WDR1, CDH24, SLC44A2, KCNK5, ST3GAL1, BMF, MYO1C, AMOTL2, ZYX, CLDN4, UTS2R, SUCO, STX3, MYADM
